purine nucleobase catabolic process
Drosophila melanogaster, Gene Ontology annotations

The chemical reactions and pathways resulting in the breakdown of purine nucleobases, one of the two classes of nitrogen-containing ring compounds found in DNA and RNA, which include adenine and guanine.

Identifier: GO:0006145
Synonyms: purine base breakdown; purine base catabolic process; purine base catabolism; purine base degradation
Parent terms: is a purine nucleobase metabolic process; is a nucleobase catabolic process; is a purine-containing compound catabolic process
Child terms with annotated genes: guanine catabolic process (1); xanthine catabolic process (1)
Aspect: biological process
Evidence codes: IBA biological aspect of ancestor

Genes annotated directly (2):
- Uro (Urate oxidase): involved in, IBA
- CG6106 (uncharacterized protein): involved in, IBA

Further genes annotated to more specific terms (2):
ry DhpD
